Organism: Mus musculus
Source: Enrichr library KOMP2 Mouse Phenotypes 2022
Set type: genes associated with a phenotype
Resource: https://www.mousephenotype.org/

Genes (171):
Abcb4, Abcg8, Adgrf5, Adipor1, Antxr2, Ap4e1, Apbb1ip, Arhgap30, Arpc1b, Arrdc4, Art4, Btf3, C2cd4b, Cand2, Cap2, Ccdc122, Cdk12, Chst10, Ckb, Clcnkb, Cnot7, Cog6, Col26a1, Col4a5, Commd9,
Crlf3, Cxcl13, Cxcr2, Dbn1, Dcun1d3, Ddx55, Dmd, Dph6, Dus2, Dync1li1, Elmo1, Elmod1, Elovl6, Emc8, Entpd6, Epg5, Eps8l1, Etaa1, Fbxo11, Fbxo36, Fbxo38, Fbxo7, Fcho2, Fcrla, Fer,
Fgb, Fgd5, Galnt18, Gas6, Gfpt2, Gigyf2, Gna11, Gnptg, Gpc1, Gpr146, Grin3b, Gsta4, Hagh, Herc1, Hmox2, Hook2, Hpf1, Ift80, Izumo1r, Kat2b, Kcna2, Kcnk13, Kcnn1, Kcnn4, Khsrp,
Klf14, Klk5, Kmt2e, Leprot, Lepr, Lpin2, Lrrk1, Ltn1, Lyn, Lztr1, Man2a1, Map3k1, Med23, Mettl24, Mfsd1, Micu2, Mpzl2, Mrap2, Mtmr1, Myct1, Myh7b, Natd1, Drg1, Nelfa, Nemp1,
Nexmif, Ninj2, Notch3, Nudcd3, Nutm1, Osbpl8, Paip1, Pdcd7, Pdgfc, Pdik1l, Pdzd8, Phf5a, Pla2g2e, Plag1, Ppia, Ppp1r15a, Ppp3r2, Prkab1, Prxl2b, Ptgis, Pxdc1, Rab2a, Rap1gap, Rapgef4, Rgl1,
Rit1, Rnf10, Rpl32, Rreb1, Rtn4rl2, Sbno1, Sdc4, Sgsm1, Shld1, Sik3, Slc1a4, Gda, Slc29a3, Slc51b, Slfn14, Smoc1, Spice1, Spns3, Spred2, Spz1, Susd1, Syt9, Tagln2, Tbc1d20, Tbc1d22a,
Tceal9, Tcf7l2, Tdp1, Tex261, Tfap4, Tkt, Tmem11, Tnip1, Tnks, Trappc9, Trim16, Ttc28, Ush1c, Usp22, Usp32, Usp54, Vil1, Vps13c, Vps33a, Wdr11, Zswim1

Set: Increased Red Blood Cell Distribution Width (MP:0010067)
